# actin-based cell projection

Organism: Bos taurus
Source: Gene Ontology annotations
Aspect: cellular component
Evidence codes: IBA biological aspect of ancestor; IEA electronic annotation

A cell projection supported by an assembly of actin filaments, and which lacks microtubules.

Genes annotated directly (1):
- ABI2 (abl interactor 2): is active in, IBA

Genes annotated directly: located in, IEA (4):
- MORN4 (MORN repeat containing 4)
- CLRN1 (clarin 1)
- ESPN (espin)
- RIPOR2 (RHO family interacting cell polarization regulator 2)

Further genes annotated to more specific terms (152):
CALML4, AMN, DBNL, CLIC5, RHOC, SCIN, B4GALT1, SPEF1, CIB2, AFAP1L1, PALM, GPM6A, LRRK2, PAFAH1B1, ACTA2, FMR1, PDZD7, PODXL, ELMOD3, MYO1A, GAP43, CIB3, ERMN, FZD9, USH1C,
ARAP1, STX4, ANGPT1, PLEC, FLII, EPHB1, ESPNL, CD44, ACTN2, WWOX, PKHD1L1, ENAH, ABITRAM, PROM1, HYAL2, MPP1, MYO1F, GRXCR1, SLC7A11, SRC, F6QSX2, TUBB3, DYNC1H1, TSPEAR, MSN,
CIB1, DNM2, FSCN2, OSBPL3, IQGAP2, MYO6, PTPRQ, HNRNPK, CLIC4, LPXN, RDX, SH3PXD2B, DOCK5, SYNE2, ITGA3, HOMER2, ABI1, TGFB1, CDK5, MTM1, KITLG, PPP1R9B, USH2A, MYO1G, STRC,
TENM2, CD302, PROM2, MYO7A, STARD10, MYO3A, CLCA1, DYNC2I2, EZR, OSBPL2, IGF2BP1, RHOU, PALLD, DAG1, SH3GL1, TBC1D10C, MYO1D, ARHGEF2, ACTG2, UTRN, MYO10, MYO1C, SH3PXD2A, F1MNS7, FARP1,
MYO7B, ARF6, WHRN, LOXHD1, KIF9, WDR1, ASAP1, CDHR2, PLS1, ANTXR1, ACTC1, CRB1, TWF2, MYO3B, SHTN1, CXADR, VASP, MYO5A, ACTA1, FERMT3, NHERF1, AVIL, ATP8B1, PTPRH, VCL,
PHLDB2, INPPL1, ATP6V1B1, TMC2, EPS8L2, ADGRV1, BAIAP2, ADGRA2, NGDN, ENPP7, TPRN, PCDH15, SLC6A6, BBS2, CBLIF, VIL1, NF2, SVIL, PTPN12, AMOTL2, EPS8, TMC1, FSCN1, PJVK, CUBN,
IFT20, FCHSD2

Identifier: GO:0098858
Parent terms: is a plasma membrane bounded cell projection; part of actin cytoskeleton
Child terms with annotated genes: podosome (26); microvillus (50); filopodium (66); stereocilium (45)
